Organism: Homo sapiens
Source: DSigDB
Evidence: PubChem bioassay activity

Targets (33):
- ABHD5 (abhydrolase domain containing 5, lysophosphatidic acid acyltransferase): IC50 1.868 uM; IC50 1.901 uM
- ADRB2 (adrenoceptor beta 2)
- ALDH1A1 (aldehyde dehydrogenase 1 family member A1): Potency 0.3981 uM; Potency 0.4467 uM; Potency 0.7943 uM; Potency 1.0 uM
- ATAD5 (ATPase family AAA domain containing 5): Potency 14.575 uM; Potency 16.3601 uM
- ATXN2 (ataxin 2): Potency 22.3872 uM; Potency 31.6228 uM
- CFTR (CF transmembrane conductance regulator)
- CYP1A2 (cytochrome P450 family 1 subfamily A member 2)
- CYP2C19 (cytochrome P450 family 2 subfamily C member 19): Potency 10.0 uM
- CYP2C9 (cytochrome P450 family 2 subfamily C member 9): Potency 19.9526 uM
- CYP3A4 (cytochrome P450 family 3 subfamily A member 4): Potency 3.1623 uM
- GFER (growth factor, augmenter of liver regeneration)
- GMNN (geminin DNA replication inhibitor): Potency 2.3109 uM; Potency 9.2 uM
- GSTO1 (glutathione S-transferase omega 1)
- HIF1A (hypoxia inducible factor 1 subunit alpha): Potency 25.1189 uM
- HNF4A (hepatocyte nuclear factor 4 alpha)
- HPGD (15-hydroxyprostaglandin dehydrogenase): Potency 19.9526 uM
- IL1B (interleukin 1 beta)
- MDM2 (MDM2 proto-oncogene)
- MDM4 (MDM4 regulator of p53)
- NFE2L2 (NFE2 like bZIP transcription factor 2): Potency 18.3564 uM
- NOD1 (nucleotide binding oligomerization domain containing 1)
- NPSR1 (neuropeptide S receptor 1): Potency 19.9526 uM
- PADI4 (peptidyl arginine deiminase 4)
- PAFAH1B2 (platelet activating factor acetylhydrolase 1b catalytic subunit 2)
- PLIN1 (perilipin 1): IC50 1.868 uM
- PLIN5 (perilipin 5): IC50 1.901 uM
- RGS4 (regulator of G protein signaling 4): Potency 7.5193 uM
- STK33 (serine/threonine kinase 33)
- TDP1 (tyrosyl-DNA phosphodiesterase 1): Potency 2.5929 uM; Potency 5.1735 uM
- THPO (thrombopoietin): Potency 10.0 uM
- TP53 (tumor protein p53): Potency 3.1623 uM; Potency 6.3096 uM
- USP1 (ubiquitin specific peptidase 1): Potency 44.6684 uM; Potency 46.945 uM
- VDR (vitamin D receptor): Potency 2.8184 uM; Potency 5.6234 uM; Potency 7.0795 uM; Potency 9.4662 uM

Compound: TPCK
